Disease: Gestational Diabetes
Species: Homo sapiens
Database: DisGeNET, curated associations
UMLS: C0085207
Class: Disease or Syndrome

Associated genes (9):
- ADIPOQ (adiponectin, C1Q and collagen domain containing): score 0.60; CTD; 1 papers
- LEP (leptin): score 0.40; CTD; 1 papers
- LEPR (leptin receptor): score 0.35; CTD; 1 papers
- FGF2 (fibroblast growth factor 2): score 0.32; CTD; 1 papers
- MBL2 (mannose binding lectin 2): score 0.32; CTD; 1 papers
- SOD2 (superoxide dismutase 2): score 0.32; CTD; 2 papers
- CYP19A1 (cytochrome P450 family 19 subfamily A member 1): score 0.31; CTD; 1 papers
- SIRT3 (sirtuin 3): score 0.31; CTD; 1 papers
- AR (androgen receptor): score 0.30; CTD; 1 papers
